Cockayne syndrome B
Xenopus tropicalis, Alliance of Genome Resources disease annotations

A Cockayne syndrome that is characterized by severe physical and mental retardation, microcephaly, progressive neurologic and retinal degeneration, skeletal abnormalities, gait defects, and sun sensitivity with no increased frequency of cancer, and that has material basis in homozygous or compound heterozygous mutation in the gene encoding the group 6 excision repair cross-complementing protein on chromosome 10q11.

Identifier: DOID:0080908
Synonyms: Cockayne syndrome 2; COCKAYNE SYNDROME TYPE 2; Cockayne syndrome type B; Cockayne syndrome type II; CSB; group B Cockayne syndrome
Parent terms: is a Cockayne syndrome
Evidence codes: IEA electronic annotation

Associated genes (1):
- ercc6 (excision repair cross-complementation group 6): implicated via orthology, IEA based on ERCC6 (Hsa), Ercc6 (Rno), RAD26 (Sce)
